Organism: Homo sapiens
Source: Enrichr library DSigDB
Set type: genes related to a drug: targets, kinase assay hits, perturbation signatures and literature links
Resource: http://tanlab.ucdenver.edu/DSigDB/DSigDBv1.0/

Genes (24):
- AKT1 (AKT serine/threonine kinase 1)
- AKT2 (AKT serine/threonine kinase 2)
- AKT3 (AKT serine/threonine kinase 3)
- CHEK1 (checkpoint kinase 1)
- ESR1 (estrogen receptor 1)
- GSK3B (glycogen synthase kinase 3 beta)
- LCK (LCK proto-oncogene, Src family tyrosine kinase)
- MAP3K1 (mitogen-activated protein kinase kinase kinase 1)
- MAP3K2 (mitogen-activated protein kinase kinase kinase 2)
- MAPK1 (mitogen-activated protein kinase 1)
- MAPK11 (mitogen-activated protein kinase 11)
- MAPK12 (mitogen-activated protein kinase 12)
- MAPK14 (mitogen-activated protein kinase 14)
- MAPK8 (mitogen-activated protein kinase 8)
- NR1H4 (nuclear receptor subfamily 1 group H member 4)
- NR3C1 (nuclear receptor subfamily 3 group C member 1)
- PPARD (peroxisome proliferator activated receptor delta)
- PPARG (peroxisome proliferator activated receptor gamma)
- PRKCA (protein kinase C alpha)
- ROCK1 (Rho associated coiled-coil containing protein kinase 1)
- RPS6KA1 (ribosomal protein S6 kinase A1)
- RPS6KB1 (ribosomal protein S6 kinase B1)
- SGK1 (serum/glucocorticoid regulated kinase 1)
- TDP1 (tyrosyl-DNA phosphodiesterase 1)

Gene set: CI-1040 TTD 00007168
